Phenotype: Secretory adrenocortical adenoma
Species: Homo sapiens
Database: Human Phenotype Ontology gene annotations
Description: An hormonally active adrenocortical adenoma, that is, an adenoma that secretes excessive amounts of adrenal hormones.
Identifier: HP:0011746
Synonyms: Secretory adrenal adenoma
Parent terms: is a Adrenocortical adenoma

Genes with this phenotype in their diseases (3):
- CYP11B2 (cytochrome P450 family 11 subfamily B member 2): Familial hyperaldosteronism type I (ORPHA:403, occasional)
- CYP11B1 (cytochrome P450 family 11 subfamily B member 1): Familial hyperaldosteronism type I (ORPHA:403, occasional)
- CLCN2 (chloride voltage-gated channel 2): Familial hyperaldosteronism type II (ORPHA:404, frequent)
